# positive regulation of protein polyubiquitination

Organism: Homo sapiens
Source: Gene Ontology annotations
Aspect: biological process
Evidence codes: IDA direct assay; IMP mutant phenotype

Any process that activates or increases the frequency, rate or extent of protein polyubiquitination.

Genes annotated directly (3):
- HAMP (hepcidin antimicrobial peptide): involved in, IDA (has input SLC40A1) PMID:22682227
- MARCHF7 (membrane associated ring-CH-type finger 7): involved in, IMP (has input TP53; has input MDM2) PMID:29295817
- SPSB4 (splA/ryanodine receptor domain and SOCS box containing 4): involved in, IDA PMID:28931592

Further genes annotated to more specific terms (14):
- BIRC2 (baculoviral IAP repeat containing 2)
- CUL3 (cullin 3)
- DDX3X (DEAD-box helicase 3 X-linked)
- GABARAP (GABA type A receptor-associated protein)
- IP6K2 (inositol hexakisphosphate kinase 2)
- KCTD10 (potassium channel tetramerization domain containing 10)
- NOD2 (nucleotide binding oligomerization domain containing 2)
- PRKN (parkin RBR E3 ubiquitin protein ligase)
- PTPN22 (protein tyrosine phosphatase non-receptor type 22)
- RIPK2 (receptor interacting serine/threonine kinase 2)
- UBE2N (ubiquitin conjugating enzyme E2 N)
- UBE2V1 (ubiquitin conjugating enzyme E2 V1)
- UBE2V2 (ubiquitin conjugating enzyme E2 V2)
- XIAP (X-linked inhibitor of apoptosis)

Identifier: GO:1902916
Synonyms: positive regulation of protein polyubiquitinylation; positive regulation of protein polyubiquitylation; up regulation of protein polyubiquitination; up regulation of protein polyubiquitinylation; up regulation of protein polyubiquitylation; up-regulation of protein polyubiquitination
Parent terms: is a positive regulation of protein ubiquitination; is a regulation of protein polyubiquitination
Regulates: positively regulates protein polyubiquitination
Child terms with annotated genes: positive regulation of protein K63-linked ubiquitination (10); positive regulation of protein K48-linked ubiquitination (3); positive regulation of protein linear polyubiquitination (2)
